MP_ABNORMAL_MANCHETTE_DISASSEMBLY
Mus musculus, MSigDB 2026.2.Mm, Mammalian Phenotype Ontology

any anomaly in the disaggregation of a manchette into its constituent components

Exact source: MP:0031375

Members (6):
Agbl5, Katnal2, Katnb1, Rsph6a, Spast, Wdr62
